Organism: Saccharomyces cerevisiae
Source: YeastEnrichr library GO Biological Process 2018
Set type: genes annotated to a Gene Ontology biological process

Genes (31):
BMS1, DBP8, DIP2, EMG1, ESF2, FCF1, FCF2, LCP5, LOC1, MPP10, MRD1, NOC4, NOP14, NOP19, NOP58, NOP9, PWP2, RCL1, ROK1, RRP5, SAS10, TOM1, UTP10, UTP11, UTP13,
UTP14, UTP18, UTP20, UTP23, UTP6, UTP7

Gene set: endonucleolytic cleavage in 5'-ETS of tricistronic rRNA transcript (SSU-rRNA, 5.8S rRNA, LSU-rRNA) (GO:0000480)
